plasma membrane (part 7 of 10)
Homo sapiens, Gene Ontology annotations

The membrane surrounding a cell that separates the cell from its external environment. It consists of a phospholipid bilayer and associated proteins.

Identifier: GO:0005886
Synonyms: cell membrane; cellular membrane; cytoplasmic membrane; plasmalemma
Parent terms: is a membrane; part of cell periphery
Child terms with annotated genes: cornified envelope (60); immunological synapse (53); phagocytic cup (31); external side of plasma membrane (386); cytoplasmic side of plasma membrane (178); lateral plasma membrane (72); extrinsic component of plasma membrane (104); leading edge membrane (189); cell trailing edge membrane (2); growth cone membrane (8); sarcolemma (140); cell body membrane (31); tetraspanin-enriched microdomain (10); sperm plasma membrane (13); plasma membrane region (1373); plasma membrane protein complex (666); apical plasma membrane urothelial plaque (4)
Aspect: cellular component
Further genes annotated only to more specific terms: 430
Evidence codes: EXP inferred from experiment; HDA high-throughput direct assay; IBA biological aspect of ancestor; IC inferred by curator; IDA direct assay; IEA electronic annotation; IGI genetic interaction; IMP mutant phenotype; IPI physical interaction; ISM sequence model; ISS sequence or structural similarity; NAS non-traceable author statement; RCA reviewed computational analysis; TAS traceable author statement

Genes annotated directly, continued:
- ADGRG1: is active in, IDA PMID:21349848; IMP PMID:28424266; IBA; IEA | located in, TAS PMID:10049584; EXP PMID:24949629; IEA
- RIC8B: is active in, IBA | located in, IDA PMID:12652642; IEA
- IGHV4-30-2: located in, NAS PMID:20176268; NAS PMID:22158414; IEA
- PTPRA: located in, TAS PMID:2169617; TAS; IEA
- TRBJ1-6: located in, NAS PMID:20452950; IEA
- FOLR1 (folate receptor alpha): is active in, IBA; IEA | located in, NAS PMID:1840502; EXP PMID:2527252; EXP PMID:8033114; EXP PMID:8567728; 1 more
- HCN3: located in, EXP PMID:16043489; IDA PMID:22748890; TAS; IEA
- DGKK: is active in, IBA | located in, IDA PMID:16210324; TAS; IEA
- TMEM63A: is active in, IBA | located in, IDA PMID:37543036; TAS; ISS; IEA
- IL21R (interleukin 21 receptor): located in, IPI PMID:37339051; TAS; IEA
- FLVCR2: is active in, IDA PMID:38302740; IDA PMID:38778100; IEA | located in, EXP PMID:14729055; IEA
- TRAV36DV7 (T cell receptor alpha variable 36/delta variable 7): located in, NAS PMID:20452950; IEA
- HTRA1: located in, IDA; EXP PMID:21297635; IEA
- MELK: located in, IDA PMID:21145462; IEA
- GNAI1: is active in, IEA | located in, IDA; IPI PMID:11976690; EXP PMID:17635935; IDA PMID:23027904; 5 more
- TRAV26-2: located in, NAS PMID:20452950; IEA
- CD226: is active in, IC PMID:15039383 | located in, IDA; EXP PMID:15684041; TAS PMID:8673704; TAS; 1 more
- CD3G: is active in, IDA PMID:11390434 | located in, IDA; NAS PMID:30976362; IDA PMID:31461748; EXP PMID:8636209; 3 more
- CSNK2A1: located in, TAS PMID:10799509
- MCC: located in, IDA PMID:19555689; IEA
- P2RY12 (purinergic receptor P2Y12): is active in, IBA | located in, TAS (part of microglial cell) PMID:17299767; TAS; ISS (part of cerebral cortex; part of microglial cell; part of Ammon's horn); IEA
- ST8SIA2: located in, EXP PMID:11744634; EXP PMID:9852130; IEA
- ADRA1A: is active in, IBA | located in, IDA PMID:24567387; TAS PMID:8396931; TAS; IEA
- INHBA: is active in, IDA PMID:10652306
- KCND3: located in, IDA PMID:23280837; IDA PMID:23280838; TAS; IEA
- GHR: is active in, IDA PMID:2825030 | located in, IDA; IDA PMID:8137822; EXP PMID:9360546; TAS; 1 more
- GRIK3: is active in, IBA | located in, IDA PMID:7719709; TAS; ISS; IEA
- CEMIP2: located in, IDA; IDA PMID:28246172; ISS; IEA
- CALY: located in, IDA PMID:14534309; IEA
- GABRR2: is active in, IBA | located in, TAS PMID:1315307; TAS; ISS; IEA
- RAC3: is active in, IBA | located in, NAS PMID:27048830; TAS; IEA
- TRAV17: located in, NAS PMID:20452950; IEA
- TRAV7: located in, NAS PMID:20452950; IEA
- LAPTM4B (lysosomal protein transmembrane 4 beta): located in, IDA PMID:22096579; IEA
- KCNE5: located in, IDA PMID:20533308
- CD247: located in, IDA PMID:11390434; IDA PMID:1390434; IDA PMID:2532305; NAS PMID:30976362; 5 more
- CCDC8: located in, IDA; IDA PMID:31343991
- CSF3R: located in, TAS PMID:7542747; TAS; IEA
- GP5: located in, TAS PMID:10429193; TAS PMID:7690959; TAS
- GAREM1: located in, NAS PMID:19509291
- USP6: located in, IDA PMID:12612085; EXP PMID:19077034; IEA
- ADGRF5: is active in, IBA | located in, EXP PMID:23590306; EXP PMID:23684610; IEA
- TPBG: is active in, IBA | located in, TAS PMID:10366710; IEA
- IGHV3-11: located in, NAS PMID:20176268; NAS PMID:22158414; TAS; IEA
- GP9: located in, TAS PMID:10429193; TAS PMID:2771955; TAS
- NPFFR1: is active in, IDA PMID:11024015; IBA | located in, TAS; IEA
- IGLV7-43: located in, NAS PMID:20176268; NAS PMID:22158414; TAS; IEA
- SELL: located in, TAS PMID:10882119; TAS PMID:1692315; EXP PMID:2509939; IDA PMID:2663882; 3 more
- IGHV2-5: located in, NAS PMID:20176268; NAS PMID:22158414; TAS; IEA
- GJA8: located in, EXP PMID:16397066; EXP PMID:18006672; IDA PMID:19756179; IDA PMID:26004348; 1 more
- XK: is active in, ISS; IEA | located in, IDA PMID:32845802; IDA PMID:9593744; TAS; IEA
- MEP1B: located in, EXP PMID:22988105; EXP PMID:27180357; EXP PMID:34125978; IDA PMID:9288916; 1 more
- NRXN2 (neurexin 2): located in, TAS | is active in, IBA
- TRBJ2-3: located in, NAS PMID:20452950; IEA
- ERBB4: is active in, IDA PMID:12466964; IDA PMID:9275162; IBA; IEA | located in, IDA PMID:12466964; IDA PMID:9275162; TAS; IEA
- P2RY11: is active in, IBA | located in, IC PMID:18048695; TAS PMID:9405388; TAS; IEA
- ATP7A: is active in, IBA | located in, EXP PMID:10484781; IDA PMID:12812980; EXP PMID:28389643; EXP PMID:9147644; 2 more
- CTNND1: is active in, IBA | located in, IDA; IDA PMID:17115030; IMP PMID:20123964; TAS; 1 more
- SLC68A1: located in, IDA PMID:31615651; IEA
- SLC6A13: is active in, IBA | located in, IDA PMID:22932902; TAS; IEA; ISS (part of hepatocyte)
- RASA4: colocalizes with, IDA PMID:16009725 | located in, IEA
- ADAM22: located in, IDA PMID:27066583; TAS; IEA
- SPRED2 (sprouty related EVH1 domain containing 2): is active in, IBA | located in, EXP PMID:34626534; IEA
- ENPP3: is active in, IDA PMID:12846830 | located in, EXP PMID:11342463; IEA
- GFRA3: is active in, IDA PMID:9576965 | located in, IDA; TAS; IEA
- TRBV27: is active in, IBA | located in, NAS PMID:20452950; IEA
- NPR2: is active in, IBA | located in, IDA PMID:24001744; IDA PMID:24471569; IDA PMID:26980729; TAS; 1 more
- NRG3: located in, NAS PMID:9275162; IEA
- TESC (tescalcin): is active in, IBA | located in, IDA PMID:18321853; IDA PMID:21553168; IEA
- IGHV3-43: located in, NAS PMID:20176268; NAS PMID:22158414; IEA
- EDNRA: is active in, IBA; IEA | located in, IDA; TAS PMID:1326535; TAS; IEA
- TTYH2: is active in, IBA | located in, IDA PMID:18260827; IDA PMID:18577513; IDA PMID:34385445; IEA
- OLFM4: located in, IDA; IDA PMID:16566923
- SLC22A6: is active in, IBA | located in, IDA PMID:14749323; TAS; IEA
- ALDH7A1: is active in, IDA PMID:31492851; IDA PMID:40233740 | located in, EXP PMID:31492851; EXP PMID:40233740; IEA
- EPB41: is active in, IBA | located in, IMP (part of UBERON:0000232) PMID:6894932; TAS PMID:9598318
- IL21: located in, IPI PMID:37339051
- TRBV5-7: is active in, IBA | located in, NAS PMID:20452950; IEA
- AP2A2: is active in, IDA PMID:14530274 | located in, TAS; ISS; IEA
- SLC30A10: located in, EXP PMID:22706290; IDA PMID:25319704; EXP PMID:26728129; IDA PMID:27226609; 3 more
- GNGT1: located in, IPI PMID:35501348; IEA
- GGT7: is active in, IBA | located in, IDA PMID:12270127
- HLA-DQA1: located in, NAS PMID:3584986; NAS PMID:6415485; TAS; IEA
- PRKACA: located in, IDA PMID:15569306; EXP PMID:19210988; EXP PMID:21423175; IEA
- ASIC5: located in, EXP PMID:10767424; TAS; IEA | is active in, IDA PMID:22735174; IBA; IEA
- S100A12: located in, TAS PMID:18443896; IEA
- SLC26A6: is active in, IBA | located in, IDA; EXP PMID:11247665; EXP PMID:12444019; IDA PMID:12444019; 5 more
- CHMP2B: colocalizes with, IDA PMID:24878737 | located in, IDA PMID:24878737
- LANCL2: is active in, IBA | located in, IDA PMID:12566319; IDA PMID:16979580; IEA
- ABCA12: located in, IDA PMID:23931754; TAS
- KCNK9: is active in, IBA | located in, IDA PMID:11042359; IDA PMID:23169818; TAS; IEA
- IL17C: located in, NAS PMID:34293699
- GYPB: is active in, IBA | located in, TAS PMID:2295603; TAS PMID:2734312; TAS PMID:7622054; TAS; 1 more
- RELT: located in, EXP PMID:16389068; IEA
- MMP24: is active in, IBA | located in, TAS PMID:10363975; ISS; IEA
- IGKV1-16: located in, NAS PMID:20176268; NAS PMID:22158414; TAS; IEA
- DGKZ: is active in, IBA | located in, EXP PMID:11257115; TAS; IEA
- GNB1: located in, IPI PMID:35501348; TAS
- NPC1: is active in, IBA | located in, IDA PMID:10821832; IEA
- SERINC5: located in, IDA; IDA PMID:26416733; IDA PMID:26416734; IDA PMID:37474505; 2 more
- DSG3: located in, EXP PMID:19717567; IDA PMID:30949721; IDA PMID:31835537; TAS; 1 more
- CLDN4: is active in, IBA | located in, IDA; IDA PMID:20375010; IMP PMID:23407391; TAS PMID:9334247; 1 more
- SLC2A5: is active in, IBA | located in, IDA; TAS PMID:1634504; EXP PMID:1695905; IDA PMID:28083649; 4 more
- LTB (lymphotoxin beta): located in, IPI PMID:33824270; TAS
- NF1: located in, IDA; EXP PMID:34626534; IEA
- MTNR1A: is active in, IBA | located in, IDA PMID:10531408; TAS PMID:8700109; TAS; IEA
- KMT2E: located in, EXP PMID:23958951; IEA
- SNF8: located in, IDA PMID:22978549
- ANKRD13B: is active in, IBA | located in, IDA; IDA PMID:22298428; IEA
- ITGAM: is active in, IDA PMID:16301335; IDA PMID:21193407 | located in, IDA PMID:28807980; TAS; IEA
- GRM4: is active in, IBA | located in, IDA PMID:15102938; TAS PMID:8738157; TAS; IEA
- PHB1: located in, IDA PMID:15274632; IDA PMID:22997079; IDA PMID:24003225; IDA (part of endothelial cell of umbilical vein) PMID:24732013; 1 more
- PLCE1: located in, IDA PMID:11022048; TAS; IEA
- ANK2: is active in, IBA | located in, IDA; NAS (part of cardiac muscle cell) PMID:17178715; EXP PMID:19007774; ISS; 1 more
- CXADR (CXADR cell adhesion molecule): located in, IDA; EXP PMID:15533241; HDA PMID:16780588; IDA PMID:9096397; 3 more
- SLC7A3: is active in, IBA | located in, IDA PMID:11591158; IDA PMID:16332251; TAS; IEA
- SKAP2: is active in, IBA | located in, IDA PMID:11390434
- TGM2: located in, ISS; IEA | part of, IDA PMID:2578891; IMP PMID:8105889
- KCNK5: is active in, IBA | located in, TAS PMID:9812978
- DPP6: is active in, IBA | located in, EXP PMID:18364354; EXP PMID:19441798; ISS; IEA
- PTGDR2: is active in, IBA | located in, TAS PMID:10036181; TAS PMID:9973380; TAS; IEA
- GPR4: is active in, IDA PMID:17462861; IBA | located in, IDA PMID:20211729; TAS PMID:8595909; TAS; IEA
- GRIK1: is active in, IBA | located in, IDA; TAS PMID:8260617; TAS; ISS; 1 more
- ABCC5: is active in, IEA | located in, IMP PMID:15345330; IDA PMID:18619525; IDA (part of retinal pigment epithelial cell) PMID:28112518; TAS PMID:9827529; 1 more
- BIRC2: located in, NAS PMID:21081755; NAS PMID:33495445
- TRBV4-3 (T cell receptor beta variable 4-3): is active in, IBA | located in, NAS PMID:20452950; IEA
- TRAV2: located in, NAS PMID:20452950; IEA
- ATP1B3: located in, IDA; IDA PMID:18522992; TAS
- CYTH4: is active in, IBA | located in, IDA; IDA PMID:17398095; IEA
- DLG5: located in, TAS PMID:9738934; IEA
- SHC1: is active in, IBA | located in, IDA PMID:14676841; TAS
- IGKV3-20: located in, NAS PMID:20176268; NAS PMID:22158414; TAS; IEA
- NEU4 (neuraminidase 4): located in, EXP PMID:21521691; IEA
- FZD3: is active in, IBA | located in, IDA PMID:19038973; TAS; IEA
- DAG1: located in, IDA; IDA PMID:18341635; IDA PMID:18764929; NAS PMID:19899002; 4 more
- AOC1: is active in, IBA | located in, IDA PMID:2217167; IDA (part of kidney cell) PMID:8144586; TAS; IEA
- AIFM2: is active in, IDA PMID:40233740 | located in, IDA PMID:31634900; IEA
- TRBV3-1 (T cell receptor beta variable 3-1): is active in, IBA | located in, NAS PMID:20452950; IEA
- ACVR2B: is active in, IDA PMID:17924656; IBA | located in, EXP PMID:31665064; TAS PMID:8161782; TAS; IEA
- IGKV1-33 (immunoglobulin kappa variable 1-33): located in, NAS PMID:20176268; NAS PMID:22158414; TAS; IEA
- SSTR3: is active in, IBA | located in, TAS PMID:1337145; TAS; IEA
- IGLV7-46: located in, NAS PMID:20176268; NAS PMID:22158414; IEA
- F2RL2: is active in, IBA | located in, TAS PMID:9087410; TAS; IEA
- PDYN: located in, IDA PMID:9047294
- ARL6IP5: is active in, IEA | located in, ISS; IEA
- PLXNA1: is active in, IDA (part of dendritic cell) PMID:16715077; IBA | located in, TAS; ISS; IEA
- IGKV1D-16: located in, NAS PMID:20176268; NAS PMID:22158414; TAS; IEA
- CNGB3: is active in, IBA | located in, IDA PMID:12815043; IEA
- GNA15: located in, TAS PMID:7797501; TAS PMID:8415674; TAS
- TRBV6-8: is active in, IBA | located in, NAS PMID:20452950; IEA
- SLC35F2: is active in, IDA PMID:40526720 | located in, IEA
- TRAV30: located in, NAS PMID:20452950; IEA
- GUCY2F: is active in, IBA | located in, TAS PMID:7777544; IEA
- UBQLN1: located in, IDA PMID:21143716; EXP PMID:23307288; IEA
- OLR1: is active in, IBA | located in, IDA; TAS PMID:9052782; TAS; IEA
- DOCK5: is active in, IBA | located in, IDA PMID:19004829; IEA
- CAVIN1 (caveolae associated protein 1): located in, IDA; EXP PMID:15242332; EXP PMID:17026959; EXP PMID:18056712; 1 more
- AHNAK: located in, IDA; IDA (part of myoblast) PMID:21940993; IDA (part of myotube) PMID:22057634; IDA PMID:3126079; 1 more
- MAL: is active in, IBA | located in, EXP PMID:35217805; IEA
- PCDHB12: is active in, IBA | located in, TAS PMID:10380929; IEA
- EFNA3 (ephrin A3): is active in, IBA | located in, NAS PMID:24217950; TAS PMID:8660976; TAS; IEA
- TRHR: is active in, IBA | located in, EXP PMID:26735259; TAS PMID:8395824; TAS; IEA
- APP: colocalizes with, IDA (part of macrophage) PMID:11689470 | is active in, IBA | located in, EXP PMID:10383380; TAS PMID:10806211; IDA PMID:12805363; NAS PMID:18568035; 9 more
- TRBJ1-1: located in, NAS PMID:20452950; IEA
- CHRM1: is active in, IBA | located in, TAS PMID:7925360; TAS PMID:8508928; TAS; IEA
- IGHV3-16: located in, NAS PMID:20176268; NAS PMID:22158414; IEA
- MINPP1: is active in, ISS; IEA | located in, ISS; IEA
- ADAM12: located in, IDA; IDA PMID:15280379; TAS; IEA
- DRD4: is active in, IBA | located in, IDA; EXP PMID:1319557; IDA PMID:15755724; EXP PMID:16423344; 12 more
- TMEM72 (transmembrane protein 72): located in, EXP PMID:37293153; IDA PMID:37293153; IEA
- ANO4: is active in, IBA | located in, IDA PMID:22946059; TAS; IEA
- FPR2: is active in, IBA | located in, IDA (part of macrophage) PMID:11689470; IDA PMID:15465011; EXP PMID:24108355; TAS PMID:9054386; 2 more
- MFAP3L: located in, IDA PMID:24735981; IEA
- CARMIL3: is active in, IBA | located in, IDA PMID:26578515; IEA
- TSPAN1: is active in, IBA | located in, IDA (part of epithelial cell; part of intestine) PMID:21836059; IEA
- IGHD1-1: located in, NAS PMID:20176268; NAS PMID:22158414; IEA
- ULBP2 (UL16 binding protein 2): located in, IDA; IDA PMID:11239445; EXP PMID:12782710; TAS; 1 more
- AQP4: is active in, IBA | located in, IDA; IDA PMID:16814974; IDA PMID:37143309; EXP PMID:7559426; 3 more
- LYSMD3: located in, IDA PMID:29851555; IEA
- OBSL1: located in, IDA PMID:31343991
- EXTL3: is active in, IDA PMID:19158046; ISS (part of epithelial cell of lung) | located in, IEA
- SLC5A4: is active in, IBA | located in, EXP PMID:13130073; IEA
- RIT2: is active in, IBA | located in, IDA PMID:16122393; IDA PMID:21957239; TAS PMID:8824319; ISS; 1 more
- GLRB: is active in, IBA | located in, IMP PMID:11929858; EXP PMID:12684523; EXP PMID:15302677; EXP PMID:16144831; 7 more
- SEMA4F: is active in, IBA | located in, TAS PMID:10051670; IEA
- CUL3: located in, IDA PMID:19617556
- RAP2C: is active in, IBA | located in, IDA PMID:16213650; TAS
- TRPV1 (transient receptor potential cation channel subfamily V member 1): is active in, IBA | located in, EXP PMID:11050376; EXP PMID:11243859; EXP PMID:12077606; TAS PMID:9349813; 3 more
- IGLV2-33: located in, NAS PMID:20176268; NAS PMID:22158414; IEA
- MS4A8: is active in, IBA | located in, IDA PMID:23874341
- TRBJ1-2: located in, NAS PMID:20452950; IEA
- EPCAM: is active in, IBA | located in, IDA; IDA PMID:15195135; TAS PMID:1729376; IDA PMID:19785009; 1 more
- CDH26: located in, IDA; IDA PMID:28051089; IEA
- LPAR2: is active in, IBA | located in, TAS PMID:9525886; TAS; IEA
- CHMP7: located in, IDA PMID:24878737
- NMT1: located in, IDA PMID:9506952
- PRKAR2B: located in, IDA PMID:21423175; IEA
- KCND2: located in, IDA PMID:10551270; EXP PMID:11102480; EXP PMID:11507158; IDA PMID:14623880; 10 more
- IL27RA: is active in, IC PMID:19386761; IDA PMID:35579417; IBA | located in, TAS PMID:9600072; TAS
- SLC52A1: is active in, IBA | located in, EXP PMID:12740431; EXP PMID:18632736; IDA PMID:20463145; TAS; 1 more
- TRPV3: is active in, IBA | located in, IDA PMID:26818531; TAS; IEA
- RAB10: colocalizes with, IDA PMID:22908308 | located in, TAS
- TRBV12-3: is active in, IBA | located in, NAS PMID:20452950; NAS PMID:6336315; TAS; IEA
- TRAV8-6: located in, NAS PMID:20452950; IEA
- VPS37B: located in, IDA PMID:17940959
- OSBPL3: is active in, IBA | located in, IDA PMID:14593528; IEA
- GPR61: is active in, IBA | located in, IDA PMID:28827538; EXP PMID:29226084; IEA
- SLC4A11: is active in, IBA | located in, EXP PMID:25007886; EXP PMID:31273259; IEA; ISS (part of kidney; part of kidney outer medulla inner stripe; part of inner medulla of kidney) PMID:17715183
- PKP4: is active in, IBA | located in, IDA; IDA PMID:8937994; TAS; IEA
- TRBV6-9: is active in, IBA | located in, NAS PMID:20452950; IEA
- SLC7A1 (solute carrier family 7 member 1): is active in, IBA | located in, TAS PMID:1718082; IDA (part of retinal pigment epithelial cell) PMID:28112518; TAS; ISS; 1 more
- HPN: is active in, IBA | located in, IDA PMID:1885621; IDA PMID:8346233; TAS; IEA
- RHBG: is active in, IBA | located in, IDA PMID:11024028; IMP PMID:15611082; IDA PMID:15929723; TAS; 1 more
- CALCR: is active in, IBA | located in, EXP PMID:35324283; NAS PMID:7588285; NAS PMID:7619207; TAS; 1 more
- CLEC5A: located in, IDA; TAS PMID:10449773; EXP PMID:21566123; TAS; 1 more
- PHB2: located in, IDA PMID:22997079; IDA PMID:24003225; IEA
- LPXN: located in, IDA PMID:17640867; IEA
- SLCO1C1: located in, IDA (part of endothelial cell of umbilical vein) PMID:23137377; IMP PMID:40680733; TAS; IEA
- SLC7A6 (solute carrier family 7 member 6): is active in, IBA | located in, IDA; EXP PMID:16785209; TAS PMID:9829974; TAS; 1 more
- SCNN1G: is active in, IBA; IEA | located in, IDA; IDA PMID:24124190; NAS PMID:24419567; TAS; 1 more
- PKP2 (plakophilin 2): is active in, IBA | located in, IDA PMID:23863954; IDA PMID:30949721; TAS PMID:8922383; TAS
- LYPD3: is active in, IBA | located in, TAS PMID:15012588; IDA PMID:31040128; TAS; IEA
- TRGV9: located in, NAS PMID:2969332; IEA
- F3: is active in, IBA | located in, NAS PMID:10896200; TAS
- LRRC70: located in, IDA PMID:12767927
- TMEM11: located in, NAS PMID:2110658
- LMBRD1: located in, ISS; IEA | part of, ISS
- TRAJ31: located in, NAS PMID:20452950; IEA
- RALA: is active in, IBA | located in, IDA; IDA PMID:17875936; EXP PMID:18756269; EXP PMID:19306925; 1 more
- LAMP3: is active in, IBA | located in, IDA (part of epithelial cell of lung) PMID:21810281
- IGLC3: located in, NAS PMID:20176268; NAS PMID:22158414; TAS; IEA
- ADTRP: located in, EXP PMID:21868574; EXP PMID:27018888; IEA
- CD48 (CD48 molecule): located in, TAS PMID:1693656; EXP PMID:1999351; TAS PMID:2828034; EXP PMID:9041467; 2 more
- CNTN2: is active in, IBA | located in, TAS PMID:8425542; ISS; IEA
- ACSL6: located in, NAS PMID:10548543
- NKD2: located in, EXP PMID:15064403; EXP PMID:17553928; IDA PMID:18504258; IEA
- TRAV19: located in, NAS PMID:20452950; NAS PMID:6440030; TAS; IEA
- PI4K2B: is active in, IBA | located in, EXP PMID:11923287; IDA PMID:12324459; IEA
- DAPK1: located in, IDA PMID:12730201
- CHRNA9: is active in, IBA | located in, IDA PMID:25282151; TAS; IEA
- CHRNB1: is active in, IBA | located in, NAS PMID:8872460; IEA
- ANXA2: is active in, IBA | located in, IDA PMID:18799458; IDA PMID:3126079; NAS PMID:3126079; IEA
- IGHV3-30-5: located in, NAS PMID:20176268; NAS PMID:22158414; IEA
- TNFSF11: located in, NAS PMID:9312132; TAS; IEA
- STX4: is active in, IBA | located in, IDA PMID:20956541; IDA PMID:21720706; TAS; ISS; 1 more
- ERVMER34-1: located in, EXP PMID:28739914; IEA
- OPN4: is active in, IBA | located in, IDA PMID:31380578; IDA PMID:31730232; IDA PMID:35274137; ISS; 1 more
- KIR2DL1: is active in, IBA | located in, IDA PMID:18604210; EXP PMID:18624290; TAS PMID:7749980; TAS; 1 more
- PCDH7: is active in, IBA | located in, IDA; TAS PMID:9615233; TAS; IEA
- TNFRSF9: located in, TAS PMID:8262389; TAS; IEA
- CD58: located in, NAS PMID:7544493; TAS; IEA
- IGLV6-57: located in, NAS PMID:20176268; NAS PMID:22158414; TAS; IEA
- ATP8A1: is active in, IBA | located in, IDA PMID:20947505; IDA PMID:20961850; EXP PMID:21914794; TAS; 1 more
- IFNAR1 (interferon alpha and beta receptor subunit 1): is active in, IBA | located in, IDA PMID:14532120; EXP PMID:18056411; EXP PMID:2153461; IMP PMID:35442418; 3 more
- PRKAR1A: located in, IDA PMID:27028580; IEA
- SLC26A3: is active in, IBA | located in, IDA PMID:19321737; IDA PMID:22159084; IDA PMID:22627094; TAS; 1 more
- ATP6V1D: located in, IDA; NAS PMID:32001091; TAS
- CD2: located in, IDA; IDA PMID:23006327; EXP PMID:2437578; NAS PMID:7544493; 2 more
- CATIP: located in, IDA PMID:24475127; IEA
- GRIK4: is active in, IBA | located in, TAS PMID:8263508; TAS; IEA
- ORAI1: is active in, IEA | located in, EXP PMID:16582901; IDA PMID:16645049; IDA PMID:16921383; IDA PMID:19171672; 13 more
- TRBV6-7: is active in, IBA | located in, NAS PMID:20452950; IEA
- CCN2 (cellular communication network factor 2): located in, TAS PMID:10809757
- IGLC6: located in, NAS PMID:20176268; NAS PMID:22158414; TAS; IEA
- IGHG3: located in, NAS PMID:20176268; NAS PMID:22158414; IEA
- ATP4A: is active in, IBA | located in, TAS PMID:2160952; TAS; IEA
- LPAR3 (lysophosphatidic acid receptor 3): is active in, IBA | located in, IDA; TAS PMID:10488122; TAS; IEA
- TRAV1-2: located in, NAS PMID:20452950; IEA
- KCNS1: located in, IDA; IDA PMID:10484328; TAS; IEA
- ANO10: is active in, IBA | located in, IDA; IDA PMID:22946059; TAS; IEA
- RNASEK: located in, NAS PMID:32001091
- STAB1: located in, IDA PMID:12077138; TAS
- ADGRF1: is active in, IDA PMID:27759003; IBA | located in, EXP PMID:20149256; IEA
- TPSG1: located in, TAS PMID:10521469
- IGKV3-15: located in, NAS PMID:20176268; NAS PMID:22158414; TAS; IEA
- PARM1: is active in, IBA | located in, IDA PMID:18027867; IEA
- UNC5B: is active in, IBA | located in, EXP PMID:25374360; TAS; IEA
- NECAB2: located in, EXP PMID:17689978; IDA PMID:19694902; IEA
- PCSK9: located in, IDA PMID:18799458
- ATP11A (ATPase phospholipid transporting 11A): is active in, IBA | located in, EXP PMID:21914794; IDA PMID:25315773; EXP PMID:25947375; IDA PMID:26567335; 4 more
- HTR1A: is active in, IBA | located in, IDA PMID:22957663; EXP PMID:26365466; TAS PMID:3138543; EXP PMID:8393041; 2 more
- TRAV39: located in, NAS PMID:20452950; IEA
- PARD3 (par-3 family cell polarity regulator): located in, IDA; EXP PMID:27925688; TAS; IEA
- PSEN1: located in, EXP PMID:10593990; EXP PMID:11953314; EXP PMID:11987239; IDA PMID:15274632; 3 more
- TNFSF15: located in, IDA PMID:11911831; TAS PMID:9872942; TAS
- PPP2R5A: located in, IDA PMID:15569306
- PTPRS (protein tyrosine phosphatase receptor type S): located in, IDA; IDA PMID:26231120; TAS PMID:8524829; TAS; 1 more
- IGLC7: located in, NAS PMID:20176268; NAS PMID:22158414; TAS; IEA
- MYO16: located in, ISS PMID:11588169; ISS PMID:17029291
- IGLV10-54: located in, NAS PMID:20176268; NAS PMID:22158414; IEA
- ABCB4: located in, IDA; EXP PMID:23468132; IDA PMID:24045840; IDA PMID:24806754; 4 more
- GAP43: is active in, IBA | located in, IDA; EXP PMID:14978216; TAS; IEA
- PLCG1: is active in, IDA PMID:20510673 | located in, IDA; IDA PMID:20510673; IDA PMID:22454520; IDA PMID:2550068; 1 more
- IGHV4-59: located in, NAS PMID:20176268; NAS PMID:22158414; TAS; IEA
- PDPK1: located in, IDA PMID:14749367; IDA PMID:22454520; IDA PMID:9637919; TAS; 1 more
- SLC22A11: is active in, IBA | located in, IDA PMID:10660625; EXP PMID:15291761; EXP PMID:15576633; TAS; 1 more
- CLCA2: is active in, IBA | located in, IDA; TAS PMID:10362588; TAS; IEA
- SLC8A3: located in, IDA PMID:21959935; TAS; ISS; IEA
- SLC2A1: is active in, IMP (part of erythrocyte) PMID:10227690; IBA | located in, IDA; IDA PMID:18245775; EXP PMID:19449892; IDA PMID:21791420; 10 more
- ILK: located in, EXP PMID:11402068; IEA
- CLEC6A: is active in, IDA PMID:23911656 | located in, TAS; IEA
- FNDC5: is active in, IBA | located in, EXP PMID:22237023; ISS; IEA
- IGLV1-47: located in, NAS PMID:20176268; NAS PMID:22158414; TAS; IEA
- INHA: is active in, IDA PMID:10652306
- FLRT1: located in, NAS PMID:10644439; TAS; ISS; IEA
- SUV39H1: located in, EXP PMID:29170282; IEA
- PXDNL: located in, EXP PMID:24253521; IEA
- IL4R: is active in, IDA PMID:23321270; IC PMID:9013879 | located in, IDA; IPI PMID:18243101; TAS PMID:2307934; TAS; 1 more
- PCDHAC1: is active in, IBA | located in, TAS PMID:10380929; IEA
- CSF2: located in, NAS PMID:1702217
- SLC28A1: is active in, IBA | located in, IDA; EXP PMID:21998139; IDA PMID:9124315; TAS; 1 more
- KRT1: located in, EXP PMID:17956333; TAS; IEA
- ACKR1: is active in, IDA PMID:7699323; IBA | located in, TAS PMID:7689250; TAS
- PLSCR3: is active in, IBA | located in, NAS PMID:10930526; IDA PMID:19333378
- NTSR1: is active in, IBA | located in, IDA; IMP PMID:8381365; TAS PMID:8381365; TAS; 1 more
- RAP1GAP2: is active in, IBA | located in, IGI with UniProtKB:Q99N50 PMID:24284068
- TMIGD1: located in, IDA PMID:26342724; IEA
- TRBJ2-4: located in, NAS PMID:20452950; IEA
- TRAV23DV6: located in, NAS PMID:20452950; IEA
- MEGF10: is active in, IBA | located in, IDA; IDA PMID:27170117; IEA
- TRBV23-1: is active in, IBA | located in, NAS PMID:20452950; IEA
- DIRAS2 (DIRAS family GTPase 2): is active in, IBA | located in, IDA PMID:12194967; IEA
- CUL7: located in, IDA PMID:31343991
- FAM171A1: is active in, IBA | located in, IDA PMID:30312582; IEA
- SLC12A4: located in, TAS PMID:8663127; TAS; ISS; IEA
- IGHV3-43D: located in, NAS PMID:20176268; NAS PMID:22158414; IEA
- IGKV4-1: located in, NAS PMID:20176268; NAS PMID:22158414; TAS; IEA
- MGRN1: located in, IDA PMID:19737927; IEA
- TRBJ2-7: located in, NAS PMID:20452950; IEA
- CHRNA10: is active in, IDA PMID:25282151; IBA | located in, ISS; IEA
- ECEL1: is active in, IBA | located in, TAS PMID:9931490
- ROM1 (retinal outer segment membrane protein 1): is active in, IBA | located in, TAS PMID:1610568
- IGHV3-74: located in, NAS PMID:20176268; NAS PMID:22158414; IEA
- KCNIP3: located in, EXP PMID:15485870; EXP PMID:18957440; TAS; IEA
- PKP1: is active in, IBA | located in, IDA PMID:20156963; IDA PMID:30949721; TAS; IEA
- TSHR: is active in, IBA | located in, IDA PMID:11847099; TAS PMID:8552586; TAS; IEA
- FLOT2: is active in, IBA | located in, IDA; NAS PMID:1769667; IMP (part of T cell) PMID:21696602; TAS; 1 more
- FFAR4: is active in, IBA | located in, IDA; EXP PMID:22282525; IDA PMID:22282525; TAS; 2 more
- SLC16A9: is active in, IBA | located in, IDA PMID:31784090; IEA
- CD5: is active in, IBA | located in, IDA PMID:11390434; NAS PMID:1711157; ISS; IEA
- EXOC1: is active in, IBA | located in, IDA PMID:16181645; TAS; IEA
- TRAV9-1: located in, NAS PMID:20452950; IEA
- KCNT2: is active in, IBA | located in, IDA PMID:29069600; IEA
- AVPR1B: is active in, IBA | located in, TAS PMID:10858434; IDA PMID:15528211; IDA PMID:33713620; TAS PMID:7805841; 2 more
- RAET1G (retinoic acid early transcript 1G): located in, IDA; NAS PMID:15240696; EXP PMID:19223974; EXP PMID:20304922; 2 more
- LAIR1: is active in, IBA | located in, IDA; EXP PMID:10229813; EXP PMID:9285412; TAS; 1 more
- ATP2A2: located in, TAS PMID:2844796
- C8B: located in, NAS PMID:30552328
- SLC6A8: is active in, IBA | located in, IMP PMID:22644605; TAS; IEA
- GGT5: is active in, IBA | located in, IDA PMID:1676842; TAS; IEA
- GRM1: is active in, IBA | located in, IMP PMID:24603153; TAS PMID:7476890; TAS; IEA
- IGLV1-51: located in, NAS PMID:20176268; NAS PMID:22158414; TAS; IEA
- INSR: is active in, IBA | located in, IDA (part of brain microvascular endothelial cell; part of endothelial cell of umbilical vein) PMID:23137377; IC PMID:6849137; IDA PMID:9092559; TAS; 2 more
- AOC3: is active in, IBA | located in, IDA PMID:9653080; TAS; IEA
- RAMP1: colocalizes with, IDA PMID:9620797 | located in, IDA PMID:18039931; EXP PMID:33602864; TAS PMID:9620797; TAS; 1 more
- HLA-G (major histocompatibility complex, class I, G): located in, IDA PMID:11290782; IDA PMID:12582157; EXP PMID:20448110; EXP PMID:7584149; 3 more
- GCA: located in, TAS PMID:1530588
- YWHAE: colocalizes with, IDA PMID:18029012
- CORO1C: is active in, IBA | located in, EXP PMID:12377779; EXP PMID:19651142; EXP PMID:25074804; EXP PMID:25925950; 1 more
- PCDH8: is active in, IBA | located in, TAS PMID:9787079; IEA
- CERK: is active in, IBA | located in, IDA PMID:16269826; EXP PMID:19168031; TAS; IEA
- SH3D19: is active in, IBA | located in, IDA PMID:15280379
- SCARB2: is active in, IBA | located in, TAS PMID:25202012; TAS; IEA; ISS PMID:29199275
- ATP10A: is active in, IBA | located in, IDA PMID:25947375; EXP PMID:30530492; TAS; IEA
- FERMT2: located in, IDA PMID:23723426; IDA (part of extravillous trophoblast; part of cytotrophoblast) PMID:30382829
- PTPRZ1: located in, IDA PMID:19141530; TAS PMID:8387522; TAS; ISS; 1 more
- ALPL: is active in, IDA PMID:2220817; IDA PMID:33821301; IBA | located in, EXP PMID:23688511; EXP PMID:25982064; TAS; IEA
- CRHR2: is active in, IDA PMID:22689579; IBA | located in, IDA; TAS PMID:8536644; TAS; IEA
- DMTN (dematin actin binding protein): is active in, IBA | located in, IDA PMID:23060452; IEA
- GIPR: is active in, IBA; IEA | located in, TAS PMID:7556958; TAS; IEA
- GDPD2: is active in, IDA PMID:28849762; IDA PMID:32917725; IDA PMID:35182431; ISS; 1 more | located in, IEA
- TRAV12-1: located in, NAS PMID:20452950; IEA
- NCR1: is active in, IBA | located in, NAS PMID:9730896; TAS; IEA
